Organism: Aspergillus nidulans FGSC A4
Source: Gene Ontology annotations
Aspect: biological process
Evidence codes: IEA electronic annotation

Genes annotated directly (2):
- ANIA_03424 (oxysterol-binding protein related protein OSH3): involved in, IEA
- ste20: involved in, IEA

GO term: invasive growth in response to glucose limitation
A growth pattern exhibited by budding haploid cells under certain growth conditions, in which cells retain the typical axial budding pattern of haploids, but become elongated and fail to separate after division; during growth on a solid substrate, this results in penetration of cells into the agar medium. An example of this process is found in Saccharomyces cerevisiae.
Identifier: GO:0001403
Parent terms: is a invasive filamentous growth
